Disease: Female infertility associated with anovulation
Species: Homo sapiens
Database: DisGeNET, all sources
UMLS: C0404572
Class: Disease or Syndrome

Score below 0.1, mostly text-mined (8):
AR AMH FSHR LBR POR XK CAPN10 NLRP1
